Rxra (retinoid X receptor alpha) (part 1 of 5)
Mus musculus, TFLink, small- and large-scale evidence

Targets (17461):
Clta, Opn1sw, Gm10964, Fabp1, Bbs5, Gstz1, Met, Creb1, Rpgrip1l, Nfkb2, Mrs2, Kng1, Rev1, 9130230L23Rik, Gdap1l1, Or6b9, Ncln, Cep295nl, Slc12a2, Fstl1, Gm9945, Kifc2, Mtif2, Gatad2a, Bco1,
Pdlim7, Myo15a, Itga5, Ybx1, Tchp, Zfp385c, Tlr9, Zbed6, Pkp2, Gm17387, Aire, Dip2a, Ctdnep1, Tafa3, Naa12, Tubb2a, Cilk1, Adamts4, Cyp4a12a, Zcchc17, Garin1a, G430049J08Rik, Adam10, Garin5a, Toe1,
Calml3, Kcnc2, Arhgap19, Paqr9, Pgrmc1, Cope, Usp5, Prss40, Vma21, Edc3, Fam222a, Apol9a, Syna, Colec10, Adgrg5, Mccc2, Hikeshi, Sult1a1, Myo3b, Lrrk1, Ms4a8a, Itga9, Usp43, Terb2, Parp11,
Prelid3b, Slc16a6, Scamp4, Uqcc3, Mgst3, Sit1, Cdnf, Tmem185a, Rint1, Ift43, Hoga1, Dnajb3, Rubcnl, Jakmip3, Fam181b, Nemp1, Tdrd3, A330070K13Rik, Wfdc12, Syngr3, AW554918, Cdk10, Yy1, Mast4, Iqcb1,
Rbm20, Ccdc78, 1700029H14Rik, Tmed4, Cd2ap, Ttpal, 2610042L04Rik, Cdca2, Fbln5, Gnb2, Sema3d, Ca10, Hes1, Lrit3, Stard4, Il17rb, Tmprss6, Reep3, Rpsa, Anapc15-ps, Efcab14, Dmap1, Oas1a, Nxf2, Dis3,
Zfp532, Spmip7, Ikzf4, Harbi1, Pts, Cept1, Bdnf, Prox2, Prss52, Uqcc2, Usp24, Prss32, Ifit1, Mrpl10, Cdh15, Btbd19, Ackr4, Lum, Capn1, Nrn1, Mn1, Adcy6, Dusp19, Vps54, Imp4,
Sgsm3, Mgst2, Stx2, Cep70, Ifi35, Mettl3, Pofut1, Clasp1, Alg14, Stum, Uqcrc1, H2-Aa, Kcnq3, Aunip, Ankrd1, Mmp19, Krtap9-5, Hdac11, Arfgef2, Ebf1, Pitpnc1, Fam216b, Gja3, Gab1, Ssmem1,
Kin, Tex44, Adtrp, Zfp617, Pgm1, Mrln, Clp1, Rin2, Nol12, Nfkb1, Ago2, Tbx19, Amdhd2, Stkld1, Anxa2r2, Nadsyn1, Sumo1, Dnai2, Dennd1a, Ptpn12, Tbx20, Mmp24, Trim60, Aph1b, Paqr7,
Ythdf1, Map3k15, Sord, Glrx, Oxct2b, Mef2c, Myod1, Ibtk, Zfp963, Irx6, Clrn1, Cdsn, Lsm14b, Gm28043, Slc35f5, Prr15, Ntf5, Pdgfc, H3c2, Unk, Xrcc1, Dpep2, Suds3, Aoc1l1, Rps6ka3,
Msc, Psmd2, Mybph, Isl1, Gcc2, Tert, Bag2, Tfap2c, Serinc5, Hoxa9, Usp8, Dock9, Tfrc, Or2b11, Ugt1a5, Vmn1r191, Adat2, Dyrk1a, Padi6, Iglon5, Gm4922, Slc38a3, Dr1, Taf7l, Katnb1,
Thoc7, 1700003F12Rik, Ros1, Pttg1, Zfp646, Cd24a, Ifitm5, Adh6a, Sipa1, Mturn, Cox4i1, Zkscan2, Celf6, Wwc2, Prss27, Qrsl1, Mast3, Tnfaip8l3, Pkp4, Ccdc42, Cadps, Zfp709, Ifngr1, Aasdhppt, Pspn,
Tpcn1, Galnt12, Scgb1b27, Orai2, B230307C23Rik, AW146154, AI182371, Pink1, Spcs2, Vezt, Hoxc12, Lrriq1, Nedd4, Ifi44l, Actr3b, Fam167b, Ropn1l, Luc7l, Fanca, Tmem178b, Fermt1, Slc30a3, Rwdd2b, Chil4, Atox1,
Csf1, Mical3, Aff4, Scin, Kirrel2, Gnb5, Gtpbp2, Sec62, Ganc, Nol10, Vgll2, Sfmbt2, Ccdc71l, Gm10719, Zfp954, Rrm2, Hcrtr2, Hspd1, F830016B08Rik, Serpina5, Triqk, Zfp59, Cd276, Ero1a, Ptgis,
Krtap1-3, Slit3, Atp1a3, Paxbp1, Ankrd63, Slc4a3, Th, Sestd1, Rabl2, Qng1, Gtf3c3, Slc6a18, Dgat2, Crmp1, Snapc5, Rexo2, Vmn1r54, Nup205, Mfhas1, Twf2, Mab21l2, Folr1, Scoc, Zgrf1, Gldn,
Ift54, Wnt10a, Fibcd1, Ugt1a10, Cdc42bpa, B4galt1, Arhgef6, Chic2, Lratd2, Tac1, Sult2a8, Pcdhgb6, Nol4, 1810049J17Rik, Qtgal, Atp6v1d, Hoxa10, Gpr157, H2ac8, Prdm4, Pgc, Eya2, Gnb1l, Abcb6, Or2b28,
Sall3, Aldh4a1, Lhx9, Gnat2, Lilrb4a, Asb16, Zfp740, Chd9, Pcp4l1, Cdk12, Galnt3, Me1, Lamb1, Lias, Traf7, Tekt2, Adcy2, Maco1, Mfsd2a, Srf, Ehhadh, Taf12, Epb41l4a, Gpat4, Psmb4,
Med7, Susd3, Gdap2, Zfp746, Supt7l, Srsf11, Gpr87, Ptbp1, Zbtb43, Adamts20, Kcnk10, Dmrtb1, Tacr1, Ginm1, Lrrc74b, Acss2, Adgra1, Mib2, Tob1, Grin3b, Nebl, Sap30bp, Hgfac, Fzd6, Ckap4,
Cfp, Gipc3, Haus4, Slurp2, Cstf2, Gm15446, Arvcf, Bub1, Fam90a1b, Spdye4b, Tmbim4, Nipal4, Nbdy, Casc3, Ubqln4, Kif17, Nr1d2, Ttc23l, Dkkl1, Rasl11a, Myl12a, Rps6ka5, Pak1ip1, Smpd1, Npas1,
Tmx3, Triap1, Aplp2, Chst14, Ogdhl, Nhsl1, Zscan2, Lrrtm3, Msh2, Trim15, Ccn1, Rras2, Clec4b1, Wdr20, Mapkbp1, Gfod1, Xpot, 1700018B08Rik, Nup210, Fabp12, Cnot6, Ccdc171, Riox2, Kctd13, Lmtk2,
Gucy1b2, Npy5r, Akr1b10, Slc4a1, Stab1, Gmds, Fam3c, Ankrd9, Atad2, Or52b3, Or2a52, Ppp2r3a, 4933414I15Rik, Fam13a, Cdk5rap3, Cyp2d40, Cat, Mgl2, Fyco1, Chd2, Inka1, Adamtsl1, Cebpb, Nos1ap, Wdfy2,
Eif4e, Wdr6, Ralgapb, Kmt2b, Tomm70a, Hcar2, Irf7, B3galt5, Ccdc88c, Aph1a, Clcn6, Klhl15, Trappc11, Dock7, Pcdhb21, Syne2, Bloc1s6, Efcab10, Pik3ip1, Itch, Nmb, Plk1, Slc30a5, Tent4b, Trmt112,
Arfgef3, Smarcc2, Cfap77, Gpc2, Alg2, Pla2g3, Ankrd22, Hoxd13, Igfbp7, Lipc, Ly6e, Or55b10, Mrpl27, Ahdc1, Lpin3, Tff1, Lhfpl5, Slc4a5, Rflnb, Fhdc1, Mageh1, Lrrc3b, Yrdc, Ctnna2, Gask1b,
Cxadr, Rdh14, Polr2f, Smo, Rpf1, Vmn2r82, Rsph3a, Sult2a7, Ppp4r3a, Sncg, Ankrd35, Ltk, Abca14, Itga2, Phpt1, Tbrg1, Gtf2a1l, Lcn2, Nt5m, Ddx27, Tspan11, Rilpl1, Dlgap5, Rbm28, Dnah11,
Kcnj14, Cbr1, Luc7l3, Gpx6, Slc35b2, Gm17655, Slitrk4, Zfp990, Eno2, Lrrc8d, Rptor, Crybb3, Gm6034, Baz1b, Syngr2, Atxn7l2, Slc26a9, Ap2b1, Upk1b, Sh3pxd2a, Mocs3, Shq1, Erln, Kcnip4, Eaf1,
Slc15a5, Purb, Slc25a27, Mrps12, Cabp7, Arrdc5, Fbxo8, Poldip2, Cirbp, Kbtbd11, Snrpa, Slc4a10, Dcc, Rnf138rt1, Zfp143, Drd1, Ube4b, Evi2b, Rgs18, Sorbs3, Ptpa, Rhov, Zfp949, Cited4, Nampt,
Pkmyt1, Tpbgl, Spata18, Ccr1, Slc35a5, Tfeb, Sipa1l1, Acox3, Vav2, Ccnt1, Mtmr7, Adamts16, Tiam1, Polr2j, Fbxl4, Tmprss11g, Cdh3, Hsd17b14, Nmnat3, Rsbn1, A730049H05Rik, Fkbp7, Hdhd5, Comt, Tdrp,
Stau2, Mthfr, Pwwp3a, Slc25a22, Bphl, Tpp2, Pcdhga3, Sema4d, Prickle1, Gng10, Clstn3, Phf20, Rbl1, Ddx51, Shisa3, Slc49a4, Olfm5, Cfap144, Wdr35, Eif4b, Rdh5, Arhgap29, Cd70, Efcab11, Zfp28,
Slc22a29, Srsf1, Sem1, Rasa3, Arid2, Fgf9, Fndc7, Prrg4, Cdc7, Mtpn, Ss18l2, Tacc3, Fam184a, Hspa4, Aurka, Fam241b, Hmx3, Ms4a4d, Snapc3, Ncbp3, Exd2, Cdc14b, Tmem223, Srp9, Zc3h10,
Tmem18, Cacng6, Brd9, Xpo6, D630039A03Rik, Gbe1, 9130008F23Rik, Snta1, Ints8, Pygm, Slamf9, Tti1, Cldnd2, Lins1, Tst, Kcnn4, Acot9, Commd7, Relb, Ntrk3, Kif6, Bcl2l2, Cdc42se1, Cecr2, Otulin,
Iqsec1, Kazn, Gng11, Rac2, Gja5, Plxna2, Gm20441, Colec12, Sox9, Pepd, Zfyve28, Glis1, Or52ab4, Hjurp, Entpd1, Gk5, Baalc, Zfp687, Mtx2, Mcts1, Tnfrsf11b, Klhl38, Nfatc2, Gabrp, Gfra1,
Prmt6, Add3, Tsen34, Cd59b, C1galt1c1, Ifitm1, Meioc, Krt33a, Pfkfb4, Zfp120, Sec23b, Cptp, Exoc4, Tigit, Ifngr2, Cog5, Gm5901, Siah1a, Txndc16, Dctn3, Agap3, Grtp1, Ppp3ca, Gopc, Ube3c,
Ring1, Lrrc24, Ubtd1, Setbp1, Pbx4, Osgin1, Heyl, Gucy1a2, Ighv12-3, Dus2, Kcnip2, Drp2, Zfp1005, Cma2, Umodl1, Fundc2b, Rwdd3, Ppm1a, Gm7361, Gip, Rars2, Ankrd34a, Hsd17b6, Tmem215, Ndufs3,
Zfp326, Tmem200b, Lrfn3, Stox1, Bmp2k, Hrh2, Elapor2, Hdgf, Fbxo31, Gdnf, Plscr3, Neurl2, Mybbp1a, Ptpn11, Nifk, Inava, Zmat4, Psmd1, Hsp90ab1, Jkampl, Prr22, Fam162b, Nkx6-3, Zbed4, Dhrs1,
Cerk, 4930447C04Rik, Zscan12, Mpl, Smim30, Ptbp3, Dync2h1, Mbd3, Cyp2u1, Vta1, Ccnj, Cep43, Gfra4, Nsd1, Gm8127, Tnrc6a, Trip6, Gpr137b, Trmt6, Trim34b, Ssh1, Chil3, Ddit4, Pin1rt1, Plin5,
Clcn3, 9430015G10Rik, Ep300, Tspan15, Ndufs4, Mtif3, Clic6, Cped1, Gm11992, Xaf1, Fndc1, Nrde2, Rsrp1, Pdzk1ip1, Csrnp2, Gfap, Dpep3, Fundc1, Baz1a, Tprg1l, Klrd1, Rpl5, Oxt, Plcxd3, Crcp,
Gpr15, Rbm17, Wnt10b, Lama2, Smco3, Zfp831, Ap2m1, Nudt9, Zfp488, Acp1, Lhx1, Slc1a4, H2-Q1, Arhgap35, Abcf1, Tmem71, Dhodh, Or5d38, Tcirg1, Cyp2c67, Ticam2, Sh2d2a, Adgrd1, Sct, Kdm8,
Rps6ka4, Foxred1, Epm2aip1, Nanog, Nubpl, Or2t49, Slc13a5, Nt5c2, Mbnl3, Rps20, Flot1, Klhl41, Grm6, Slc5a3, Pde4b, Tnfrsf10b, Tigd2, Sox13, Polr3h, Cyp2a5, Il20ra, Asap3, Ankrd29, Il20rb, Klk8,
Nup210l, Slc17a2, Slc15a1, Prob1, Arhgap31, Smlr1, D430041D05Rik, Nav3, Snhg16, Mcts2, Pak6, Rbbp5, Dennd2d, Zfp451, Golga3, Tmed6, Ergic3, Nkapd1, Dpy19l2, Prrc2c, Krtap27-1, Ap2a1, Cant1, Opa3, Eml4,
Pdk2, Nudt4, Col11a1, Kcnrg, Klhl24, Anxa11, Duox2, Psmd10, Gm10160, Zc3h7a, Tafa5, Prkar2b, Gnat1, Ces4a, Trib1, Ralgps2, Gm42688, Sccpdh, Rps11, Cwc25, Or1x2, Mroh7, Nmur2, Synpo2l, Ctbs,
Steap4, Fads6, Rnps1, Proser1, Anp32a, Efcab9, Ccdc9, Nagk, Rnase6, Mtss2, Mrpl28, Adgrf1, Tmem44, Npff, Pofut4, Ccdc146, Emc8, Glyat, Gulp1, Phf10, Vdac1, Cdk2ap1, Fgf12, Fbxo32, Ankrd66,
Dvl1, Kcnk5, Tmem37, Tbck, Zfp184, Dnajc30, Yae1d1, Commd2, Entr1, Ahcy, Fcsk, Slc7a2, Hid1, Cln8, Fam98a, Sh3gl3, Lats1, Pth2r, Or10aa1, Micall2, Pdrg1, Arg2, Dmrta2, Atp5f1c, Zswim8,
Aldh1b1, Glmp, Gm20532, Mmp10, Sned1, Syndig1, Etnk2, Slc39a4, Trf, Egf, Rab2b, Plekhd1, Prkn, Cyyr1, Pcnx1, Auts2, Mucl3, Tmem163, Svil, Specc1, Zfp3, St8sia3, Cstdc5, Entpd6, Aurkaip1,
Cwh43, Septin6, Crtac1, Foxn3, Tspo, Tipin, Smad6, Slfnl1, Mylpf, Emid1, Grpel1, Eno4, Slc38a11, Klhdc10, Pym1, Unc5d, Gtf2f1, Tmem132d, Vwa5a, F11, Spata21, Mmut, Arb2a, Dap, Cideb,
Hspa1b, Pcdhb16, Tg, Psd3, Mb, Lamp2, Cox6b1, Fam131a, Trim62, Adcy3, Duxf4, Foxe1, Fnip1, Phxr2, Rell2, Exoc7, Fxyd1, H2ac6, Polk, Uaca, Tinf2, Slc6a5, Mr1, Eif4e3, Dnd1,
Pcdh7, Lysmd2, Pip5kl1, P4htm, Ano3, Btn1a1, Mta3, Trav13-2, Bckdk, Rfesd, Rps27, Cd55b, Zbtb46, Zbtb8a, Ctcf, Pecr, Amdhd1, Mrps15, Ap5m1, Prl2c2, Afdn, Cyp2c29, Gm4131, Nup160, Fanci,
Pnpla6, Cbarp, Cpeb1, Aox4, Enpep, Mios, Ccne2, R3hdm2, H2bc9, Bloc1s3, Uqcc1, Kcnh8, Slc36a3, Nrcam, Sntb1, Bcl3, Jak2, Mkks, Cdh2, Nmrk1, Hyal1, Phf21a, Prodh, Tbc1d13, Sh2d6,
B3galnt1, Gba2, Neto1, Ces3b, Zbtb26, BB014433, Chchd10, Eif3h, Spice1, Chrdl1, Sh2b2, Sctr, Ptpn2, Igkv4-90, Ankrd68, Ehf, Ern1, Mtbp, Igfbp2, Xrcc6, Lrrc38, Nudt14, Sbp, Lpo, Pxk,
Ccdc102a, F5, Dpagt1, Insm1, Otulinl, Mterf1b, Itpripl2, Pcdhga2, Ss18, Cdk19, Leng8, Zfp606, Ccl27a, Tmem82, Popdc1, Slc9a2, Erbb2, Zfp113, Sap25, Rap1b, Cacna1h, Stk16, Pde8a, Zfp26, Manbal,
Lrrc41, Foxl2, Poglut2, Or4d10b, Adora2b, Trafd1, Defb42, Oxa1l, Itpk1, Lmo2, Prss47, Lmna, Stmn2, Cdkn2d, Wdr83os, Xrra1, Plrg1, Dnajc27, Trcg1, Zfp865, Map7, Slc35h1, Slc50a1, Lrr1, Or5d3,
Cyria, Or52n4, Or1o4, Clip2, Slc25a21, Bcor, Fbxl15, Gja1, Gm17304, Rora, Nudc, Mkrn3, Cutal, Mettl13, Pkib, Cd99l2, Scgb1a1, Nlrp1b, Or2m12, Pdlim1, Tmub2, Trav6d-5, Gusb, Mtln, Pnp,
Adam15, Gpr3, Sh3gl1, Rbx1, Rtl8c, Rbm27, Galnt18, Zfp768, Dhrs3, Tdrd12, 4930444P10Rik, Axin1, Ormdl2, Slc25a46, Ca11, Kif19a, Ralgps1, S1pr1, Itgae, Ndrg2, Plec, Depdc1b, Dmac1, Camk2a, Gpr83,
Nudt1, Diaph2, Slc20a2, Txn2, Lpin2, Exo1, Lrrc8a, Pyy, Ubxn1, Pros1, Cabp4, Shf, Atp11a, Ddx3x, Slc35a2, U2surp, Dzip1l, Acly, Lrg1, Pcolce2, Plppr5, Zfp622, Bmal2, Rpp38, Popdc2,
Hmgcll1, Ms4a4c, Smpd2, Ccser2, Cltc, Or12j2, Slc31a1, Dio1, Kif22, Gfus, Lrrc32, Fbxl7, Rgmb, Cdh22, Slc33a1, Thg1l, Eda, Gabbr1, Agbl2, Xkrx, Jade3, S100a2, Mst1, Klf3, Slc16a10,
Zcchc18, Cacna1a, Or6s1, Rpe, Wdr54, Ssb, Xrcc3, Knop1, Ptcd3, Lbhd1, Sat1, Slc3a2, Lyn, Akap13, Sytl2, Tcf12, Cklf, 4930523C07Rik, Gdf9, Upk1a, Mss51, Tmem72, Zfp418, Btg1, Pip5k1c,
Fam135b, Rad1, Igkv6-15, Lemd2, Tnxb, Ttbk1, Cdca5, Gm17535, Smim18, Pja1, Rnd2, Agrn, Wwox, Prdx3, Traf1, Gls2, Clec2i, Bicdl2, Krt9, Txndc2, Chst5, Tbc1d31, Arih2, Man1a2, Slc7a11,
Gm29106, Zwilch, Edaradd, Slc6a12, Snx16, Snx12, Tpst2, Actg1, Pcyt1a, Slc38a2, Gipr, Acot4, Adra1a, Fnta, Trp53i11, Ensa, Gpr132, Myd88, Gdf1, Myog, Sgsm2, Kcnn1, Ifne, Catsper1, Nostrin,
Topbp1, Fbxo11, Snd1, Agfg1, Oaz3, Slc25a30, Rbm14, Utrn, Map2k6, Slitrk1, AA986860, Tlr2, Dnah7b, Hgsnat, Glce, Fam110a, Slc10a7, Fv1, Ipo11, L3mbtl4, Rpusd2, H2-Q6, Tub, Tcp11l2, Sgcg,
Sox7, Cd59a, Tagap, Slc23a2, Gamt, Zfp141, Flrt3, Zeb2, Anks3, Kctd12b, Calu, Dock11, Pcdhb19, Mief1, Serinc2, Rbfox2, Snrpa1, Slain2, Sipa1l2, Ltc4s, Zfp653, Dlg2, Nup50, Zfp988, Ugt2a3,
Esam, Ccdc22, Mknk1, Atf5, Otud4, Spata24, Taf9b, Tiam2, Plcl1, Pqbp1, Itprip, Rnase2b, Rpa3, Dpm1, Rbmxl2, Tmem204, Mtdh, Pramel31, Tfam, Cacnb3, Aspn, Ehd4, Zfhx2, Sirt7, Sgce,
Mterf2, Ube2v2, Ddi1, Pcbp2, Egln2, Txnip, Tedc2, Mbd6, Or52ae7, Dcph1, Myo1b, Prim2, Gh, Orc1, Grid2, Hmx2, Or55b4, Ppp1r2, Nudt16, Arid3b, Trmu, Fbxo17, Max, Arhgap39, Vps4a,
Cysltr1, Tnik, Bambi, Dusp8, Kcnma1, Lrrc42, Tbx4, Stap2, Snx3, Terf2, Wnt9b, Purg, Tril, Esco2, Nup155, Cenpx, Vsx1, Klhl14, Fez2, Acoxl, Stx6, Rab37, Vamp2, Snx31, Zfp799,
Aldoart2, Prkra, Lpar5, Tmem168, Ubox5, Zfp267, Ppt2, Disp1, Atf1, Iqck, Guk1, Ackr3, Scd1, Casp2, Prickle4, Cisd2, Zbed3, Bglap, Actr8, Pls1, Atl2, Npy4r, Olfml3, Prkrip1, Cenpt,
St3gal4, Plp1, Plaur, Gm14190, Rassf4, Hars2, Cfap97d1, Kptn, Gapt, Slamf6, H2ac18, Gnptab, Hnrnph2, Ell, Acvr1, 9430097D07Rik, Actr6, Ppm1d, Isoc1, Cavin3, Slc25a45, Tcf7, Xkr5, Or9s18, Kdm5b,
Gp1bb, Adra1b, Timm17a, Mydgf, Krtap28-13, Gm28557, Lgals12, Csf3r, Myo1c, Leng1, Zfp235, Duoxa1, Prss50, Hsd17b13, Cyp4f13, 1700129C05Rik, Ranbp17, Pus1, Adss1, Fchsd1, Lrwd1, Fgf20, Spmip11, Ttc1, Mpc2,
Prm2, Zfp593, Gak, Atp2b2, Kat6a, Matn3, Ap1s1, Zfp568, Ankrd54, Cpa6, Fam89a, Gper1, C1qtnf7, Stx4a, Uba1, Adh1, Tmem268, Pdia5, Vps37c, Sdhaf2, Yipf3, Dnlz, Ormdl3, Ltb, Ddhd1,
Il6ra, Atf7ip, Rab39b, Edar, Paip2, Rxfp4, Gm9903, Myl7, 2310002L09Rik, Cyp2c38, Rpp21, Adgrb2, Cdh1, Upf2, Bbs1, Tecta, Cyp2j5, Ces1a, Amt, Traj53, Axin2, Ahi1, Slamf8, Eif5a, Usp28,
Tespa1, Def8, Glis3, Ehbp1l1, Slc36a2, Ifnlr1, Sac3d1, Gm17019, Myo5a, Rbks, Ifi204, Ubd, Slc24a1, Gpatch4, Adpgk, Csgalnact2, Zfp119a, Sf3a1, Hpn, Wipf2, H13, 4930407I10Rik, Hcn2, Abtb1, Sucla2,
Tiparp, Stard9, Pdss2, Camk2d, Edil3, Ddx19b, Tmprss3, Zzef1, D030025P21Rik, Jak1, Olig1, Apobr, Rnf217, Pnliprp1, Gin1, Spout1, Cyp3a25, Cln5, Mgat5, C1qtnf5, Tomm20l, Sec24a, Lims1, Cfap119, Ggcx,
Rasef, Them6, Gucy2c, Barhl1, Ankrd48, 1700113H08Rik, Tspan14, Tpm2, Erlin1, Scnn1a, Hat1, Gm29094, Arpp19, Lrig1, Aadacl2fm1, Elmod2, Dcaf8, Zscan26, Cenpv, Snrnp27, Ccl25, Exd1, Apba1, Arl4d, Phyhip,
Enpp6, Dll4, Specc1l, Gtf2e2, Chchd1, Col17a1, Tfap2b, Bmp8b, Fgd6, Rbl2, Tmf1, Slc68a1, Rad50, Ceacam1, Vwa2, Mmaa, Entrep2, Mup6, Wnt9a, Or51i1, Frmpd4, Dmd, Ep400, Hsd17b4, Zic3,
Rab5a, Polb, Vmn2r3, Cyp4a31, Atp5f1a, Tcaim, Gata3un, Tm2d3, Rnf151, Prap1, Ly6g6e, Prom1, Tnk1, Naxe, Acot7, Dleu7, H2-M3, Ets1, Dennd3, Lnpep, Apc, Prrg2, Il7, Ms4a10, Tbl1xr1,
Cdo1, Stxbp6, Bhmt2, Ccdc149, Gm14410, Adprhl1, Etv2, Fcna, Chm, Nr1h4, Poc5, Slc27a3, B4galt6, Rab6a, Ubqln1, Slc30a8, Rab40b, Ufd1, Nat8l, Ntsr2, Asb4, Gm28539, Usp46, Septin9, Ifi213,
Gpr143, Dennd4c, Npy, Pum1, Dsc2, Slc15a3, Ctsh, Krtap10-27, Arhgef4, Or1ab2, Tmem60, Cdc25a, Racgap1, Fbxl17, Slc18a2, Naa30, Rmdn2, Otub1, Crygd, Scyl3, Slc18b1, Nradd, Dcaf15, Zkscan6, Pcdha5,
Cacna1e, H2ac4, Senp1, Cct6b, Mbl2, Cntd1, Adgrv1, Ap4s1, Clic5, Or5m12, Fnbp1l, Nox4, Mthfd2l, Piga, Cacul1, Smim22, Chsy3, Qsox1, Calhm1, Sp1, Ptrh2, Dnajb5, Rpl26, Kdm4c, Psen1,
F3, Cttn, D630036H23Rik, Mprip, Lrp8, Kynu, Wdr36, Mybpc2, Acer1, Rsu1, Igfbp5, Ybx2, Ctsf, Colgalt1, Alx1, Anks6, Alkal2, Dnmt3l, Zkscan3, Dpf1, Arl6ip6, Nxnl2, Ankrd34b, Snx24, Ptcra,
Znrf4, Btnl6, Pom121l12, Mier1, Mbd4, Cacng2, Paics, Pms2, P2ry1, Rfc3, Ubl5, Rai2, Pik3c2a, Ankmy1, Elac1, Trmt2a, Cyp2t4, Crip1, Crybb1, Prdm12, Rsph3b, Gm14180, Polq, Sf3b6, Rbm8a,
Zfp952, Urad, Hrh1, Cfap97, Ctxn2, Usp34, Mtnap1, Dnaaf4, A530084C06Rik, Cyb5d2, Cenpf, Sowahb, Dgcr2, Dgka, Gm6020, Eddm3b, Defb30, Timm44, Proz, Mapre1, Dcn, Rpl14, Nuak2, Cuedc1, Shtn1,
Acsm3, Tram1, Pramel1, Nlrp10, Hbegf, Epn1, Zfp457, Selenbp2, Pum3, Fmnl1, Mblac1, Sltm, Ccz1, Ift25, Vps26a, Adamts14, Vezf1, Nsa2, Faap24, Pate2, Wfikkn1, Fbxl14, Ddx25, Rab11fip1, Hoxb6,
Tdpoz6, Zcchc13, Hnrnpr, Sclt1, Adra2c, Cdc50b, Caprin1, Mrgpra3, Prmt7, Cldn7, Ptgr2, Sdk1, Rfx7, Rps8, Tomm6, Col6a1, Sart1, Ptprh, Pgm2l1, Tmem106a, Piezo1, Pafah2, Slc5a11, Rom1, Hgh1,
Trim21, Rfk, Gpr137c, Ttc17, Niban1, Naa80, Zfp638, Taf1a, Plcd3, Armh4, Edc4, Mug1, Rnf115, Lrp10, Ift38, Csad, Sprr5, Med20, Htr2b, Map2k4, Tfap2e, Pbld1, Tmem45a, Krt4, Jrkl,
Glyr1, Ifih1, Ppp2r2c, Ppm1k, St8sia5, Slc22a15, Hpca, Eogt, Naa15, Gadd45g, Amotl2, Ap3m2, Nr5a2, Krtap10-29, Tmed7, Slc60a2a, Scimp, Rpl35a, Mcee, Tnf, 1700010B08Rik, Jpt1, Pm20d1, Krtap5-21, Cmc1,
Calhm6, Sp140l1, Ablim1, Scn2b, Uevld, Eef1b2, Ap4e1, Il3, Lgals1, Mkrn1, Lrriq4, Lingo1, Dido1, Morf4l2, Qrich2, Prg4, Odc1, Vmn1r1, Pcsk5, Rnf135, Flcn, Asgr2, Tmem158, Sulf1, Tmem183a,
Zfp385a, Alkbh5, Cntnap1, Anxa8, C1ql4, Cdh18, Nckap5l, Pde4d, Mrps31, Rack1, Dlx3, Scml2, Obi1, Slc30a4, Akap8, Nrg2, Abl1, Or2b6, Tmem218, Lrrc3, N4bp2, Rgl2, Gpr139, Necab1, Tmc2,
Slco1a8, Rims1, Actn4, Acot10, Gm3248, Gm11733, Capstert, Mrps28, Ribc2, Gpatch8, Cryba2, Zfp672, Nr2e3, Rab3gap2, Cyp4a10, Fam169a, Rassf9, Ccn2, Dact2, Gm10190, F2rl2, Cnpy3, Fasl, Spmap2l, Htra1,
Wfikkn2, Uba3, Pcsk7, Gfra3, Mrgprx1, Tceanc2, Abcb10, Krt1, Lap3, Kmt2e, Exo5, Anapc1, Cyb561, Cysrt1, Nsmaf, Aldh1a2, Chia1, Samd4, Adgrg6, 4930432M17Rik, Ptpn9, Ube2t, Lsm10, Il15ra, Fap,
Hsdl2, Map7d2, Iyd, Efcab15, Glul, Gm21834, Larp1, Nrk, Pno1, Pmaip1, Kctd3, Dcp1a, Rarres1, Retreg3, Ccnb2, Vmac, E130114P18Rik, Myof, Oasl1, Vps11, Speer4f2, Tcf23, Runx2, Epha2, H2-M10.1,
Cript, Chst2, Itgb2l, Rlbp1, Chtf8, Gpihbp1, Snn, Sar1a, Gm136, Ube2a, Cx3cr1, Tmem151b, Fbxo44, Rab44, Bbc3, Nrm, Lmbrd1, Fshr, Rc3h2, C5ar1, Pcdh19, Tceal5, Strip2, Slc39a10, Gm17268,
Faf1, Mbd3l1, Gcfc2, Pdcd2l, Tmbim1, Camk2g, Manba, Zfp354a, Plekhh2, Flad1, Rnf183, Nhlh1, Utp14b, Egr2, Kplce, Dnajc5b, Lig3, Slc2a5, Cib4, Ulk1, Pip5k1a, Ybx3, Arhgdia, Vmn2r91, Ncaph,
Sprtn, Spaca3, Sp4, Galr3, Otog, Psmc3ip, Wtap, Ccdc62, Gm14325, Cxcl11, Scg3, Aqp5, Twnk, Cabin1, Aadacl3, Rplp0, Pms1, Phka2, Ripk2, Cep126, Fndc4, Papola, Mapk6, Eprs1, Mad2l1,
Aldh7a1, Mdga1, Mpp7, Vsnl1, Tceal8, Fam240b, Agtr1a, Tspoap1, Mcm3, Sec24b, Etf1, Zfp236, Timcc, Kctd21, Gm26566, Cog1, Ppp1r18, Dusp1, Trnt1, Fcrlb, Or51r1, Sp140, Trub2, D630044L22Rik, Rhbg,
Uqcrq, Fcho1, Cdkal1, Swap70, Abhd16b, C130050O18Rik, Espn, Nr4a1, Dnajc18, Kctd10, Eif1, Dcaf13, Metrn, Lypd1, Brms1, Washc5, Rnf139, Sult6b2, N4bp2l1, Zfp108, Gimap8, Pde6h, Cox8b, Agmat, Nme3,
Vma22, Wdr86, Rprml, Dop1b, Ankk1, Aqp8, Stxbp5l, U2af1, Smim17, Rcor2, Vcp, Kcna3, Far1, Ephb6, Ube2w, Tial1, Eif4a2, Ccdc183, Mettl21c, Zbtb12, Dock4, Pde9a, Zfp771, Itgb7, Oscar,
Saal1, Pcbp4, Mrps27, Parp16, Mlph, Ghr, Ankrd13b, Mei1, Apex2, Smarca5, Zbtb5, Opn4, Tlx3, Nkx2-9, Lyrm4, Eef1a1, Cachd1, Gps2, Rbm11, Tcn2, Nefh, Gng12, Naa20, Lsm7, Pzp2,
Synpo, Ubap1l, Ufm1, Rpl39l, Nup42, Kctd15, Arf6, Slc44a1, Svep1, Zpbp, Syk, Or10g7, Mrps18a, Tusc1, Ptpru, Col8a2, Grk3, Gkn2, Suclg2, Anks1b, Fgf21, Hinfp, Immp2l, Selenon, Crybg3,
Stag1, Crb2, Srsf2, Mylip, Xkr4, B3galt4, Eya4, Gcg, Slc67a1, Lbp, Akirin1, Mtpap, Ptpn4, Lss, Ano1, Tekt1, Rhbdf1, Lamc3, Prss41, Lnpk, Stx1b, Ncmap, Samd11, Rbak, Fnip2,
Borcs5, Acer3, Commd3, Letmd1, Limk1, Kmt5c, Pard6a, Pi4k2b, Tmem127, Enah, Rest, Psmg1, Atp10a, Plcxd2, Spx, Dnajc7, Trim46, Atp1a1, Scel, Tmem11, Med28, Clec2h, Spry1, Uvssa, Chil5,
Gm12258, Sik2, Fbxl13, Cep19, Scn3b, C1rl, Mfap5, Acad9, Slc36a1, Cdpf1, Nrbp1, Hprt1, Fank1, Bin3, Cnn3, Pycard, Fgd4, Rpusd3, Lair1, Pak5, Tmem238l, Bid, Abca15, Txnrd1, Ltbp1,
Ifnl2, Zdhhc8, Bcl2l12, Nbea, Pgam2, Gm11214, Dvl3, Cyb561d1, Timmdc1, Dse, Suco, Eps8l2, Pou6f1, Blk, Cyp2j7, Slc35e1, Prpsap2, Crebl2, Rnd3, Gm10800, Slc35b3, Mdh2, Extl1, Cwc27, Cimip4,
Cacng3, Syne1, Eri1, Tuba1b, Gm11011, Zfp972, Dennd5b, Pxdn, Nck2, Nudcd1, Apold1, Egfl7, Rasgef1c, Ogdh, Capn3, Echdc1, Rgs14, Siae, Spdl1, Ppme1, Rgl3, Gng5, Ano5, Sez6l, Mrm1,
Sh3bgrl3, Cfap73, Mlx, Gm17364, Ankle2, Slc31a2, Top3b, Rspo4, Slc22a17, Foxp2, Aida, Prpf39, Rfng, Bcl6, Apol10b, Sumf1, Sema3b, Gpam, Tmem131, Stt3a, Entpd8, L3mbtl1, Orc4, Camkmt, Rmdn3,
Zfp937, Sf3b3, 6030469F06Rik, Tomm5, Insyn1, Gm26596, Defb47, Il10rb, Pygb, Capn2, 4930519G04Rik, Acrbp, Phf3, Rorb, Nup54, Sectm1b, Mdn1, Vwa5b1, Trappc4, Prrg3, Hscb, Cds2, Mfap1a, Ptprj, Anxa4,
Sall4, Zswim6, Hsd3b5, Mrpl47, Arxes2, Cth, Pfdn6, Rasa4, Rtp3, Vmn2r85, Supt4a, Itga6, Brd7, Alox12, Gpr153, Morn3, Or6c38, Capn7, Maoa, Tmsb15l, Atp6v1g1, Bpnt1, Sharpin, Mipol1, Tbc1d10a,
Tenm4, Frrs1l, Ctf1, Traj31, Tmem267, Rab11a, Camkk1, Nono, Tle1, Pah, Myo6, Jdp2, Tab1, 9430069I07Rik, Ppwd1, Rabl6, Lrrc45, Asrgl1, Fgf5, Scyl1, Coro1a, Ubap2, Zfp719, Krt79, L3mbtl2,
Cald1, Mapk11, Tubg1, Sema6d, Ascc3, Med25, Eid1, E4f1, Ndufaf4, Gm9961, Lysmd4, Sgk1, Cpn2, Washc2, Phf11a, Mafa, Cmtr2, Sema6b, Ctsd, Ankrd13a, Psmd11, Gm10720, Thsd7a, Slc61a1, Lars1,
Tti2, Ebi3, Iho1, Ube2v1, Nfe2l1, Nelfb, Tshz1, Lgals2, Upp2, Rnaset2a, Tgoln1, Armcx5, Lipt1, Gimap9, Islr2, Crhr1, Alpk2, Atg9a, Zdhhc23, Zbtb22, Smtn, Bud23, Cyp3a44, Rpl9-ps6, Bltp1,
Pik3c2b, Klk10, Rsrc2, Ttc33, Rpl19, Rap1gap2, Or10p22, Or10a49, Bin1, Dpy30, Gm17606, Arhgap45, Tmem63b, Cops8, Bcl7a, Samhd1, Gkap1, Spidr, Abi3bp, Mllt11, Slfn8, Gata5, Or12j5, Notum, Klhl18,
Cep20, Map10, Naglu, Prmt2, Tmem161b, Hectd3, Lelp1, Susd6, Cyba, Id4, Mta2, Fxyd4, Syn3, Nr2f6, Wdr45, Epha7, Dclk1, Ap1m2, Ccdc28b, Scpppq1, Snx13, Nr3c2, Fbxo38, Pstk, Strbp,
Msmp, Ankrd61, Mrm2, Mamstr, Nudt2, Scgb1b3, Rell1, Cldn4, Lrrn2, Ablim2, Kif21a, Rbbp6, Rrad, Krtap22-2, Gm26897, Atg101, Ttn, Numbl, Srp72, Apof, Traj13, Pck2, Pdcl, Rock2, Kcne3,
Atp6v0d2, Senp2, Ism1, Ksr2, Fetub, Ppil2, R3hdm1, Pik3c3, Lrp1b, Ip6k2, Grik5, Uqcc6, Mmp2, Fyb2, Mdh1, Evpl, Dpysl4, Mapk15, Enkd1, Col13a1, Trim34a, Fli1, Gapdhs, Katna1, Traj15,
Pcgf5, Slco4a1, Akr1c12, Klhl42, Dctn1, Prrg1, Taf4, Man2b2, Ostf1, C1qtnf9, Drc12, Eef1akmt4, Atp5pd, Smtnl1, Nacc2, Papss2, Ca2, Spaca1, H2-DMb2, Bglap2, Ube2e3, Wdr31, Cxcl5, Copb2, Cfhr1,
Prelid1, Pla2g4a, Anxa7, Lrba, Kndc1, Zer1, Odf2l, Krt40, Rpl31, Epb41l5, Zfp729a, Alb, Pabpn1, Frat1, Cd82, Rnf17, Tom1l1, Sstr2, Plxnd1, Luc7l2, Fam243, Igbp1, Zranb2, Slamf7, Ttc9,
Gemin7, Kdm3a, Whrn, En2, Sgta, Krtap6-2, Copz1, Atp2c1, Zswim1, Gm15737, Tex30, Lipg, Inpp5f, Aarsd1, Foxh1, Morc3, Ermardl2, Pde3b, Larp7, Cdca8, Pola2, Gimap1, Galntl5, Orai1, Sfxn5,
Srgap3, Pcdhga8, Gm1043, Ap3b1, Lilrb4b, Fads3, Nol4l, Cpn1, Efhc1, Akr1c20, Kcnk16, Gemin2, Defb20, Smim29, Ext2, Cby1, Frzb, Setmar, Adam32, Zfand4, Tuft1, Ca6, Pwwp2b, Abcc1, Rpap2,
Nkx2-1, Abat, Eif6, Dmrt1, Ncoa1, Abhd2, Cpeb4, Col4a2, Fzd3, Slc35f2, Thumpd1, Wbp1l, Hapln2, Asph, Stbd1, Pank1, Atf6, Hnrnpf, Efhd1, Tcam1, Dtwd2, Cys1, Tpm4, Tbx15, Dapp1,
Plxna4, Msln, Ribc1, Jmjd6, Stip1, Cnep1r1, Zfp219, Atmin, Ighmbp2, Znhit3, H1f5, Camk1d, Hoxa2, Lamtor2, Polr1c, Cers2, Mapk12, Simc1, Tgfbr1, Cntln, Swt1, Cenpc1, Stk39, Tex9, Gstcd,
Ppfia1, Mif, Bricd5, Rbck1, Cib3, Tcea3, Rbbp9, Mcpt4, Acox2, Fat4, AI606181, Ncf1, B3gat2, Tpgs2, Tie1, Gramd2a, Gm14326, Gla, Trp53bp1, Wrap73, Ranbp3l, Fnbp1, Or1j18, Zc2hc1c, Tmem117,
Wdr47, Pbrm1, Rsf1, Tmem87a, Ddx17, Hspa4l, Tpd52l2, Sult2a2, Raet1e, Idh3g, Nrg1, Pate11, Pik3r6, Pinlyp, St6galnac6, Six5, Foxo3, Dyrk2, Sema6c, Gm10382, Ube2o, Tmem255b, Catsper2, Nrtn, Cmc2,
Ly6g6d, Elof1, Lrtm2, Bloc1s1, Fitm2, Cox19, Fam216a, Prune1, Siah3, Btrc, Krtap21-1, Dpp8, Plekhm2, Foxb2, Ccm2l, Hif3a, C1qa, Dph2, Ndufb5, Sec31b, Crabp2, Styxl2, Medag, Zfp688, Vrk1,
Phf2, Prtg, Gadd45a, Supt3, Gm11042, Miga2, Zfp74, Abcb8, Rps6kb1, Prox1, Tnfsf14, Rpl9-ps1, Klhl33, Pole4, Clec4g, Tax1bp1, Sspo, H2bc4, Ngb, Msh3, Frmd6, Cmtm7, Shisa7, Sirt2, CK137956,
Lancl1, Setd5, Carm1, Coa4, Hoxa3, Cmtm3, Orm1, Ppp2r1a, Zfp202, Txnrd3, Fcgr1, Vmn2r102, Nepn, Zfp493, Tor4a, Daam2, BC147527, Reps2, Col10a1, Rreb1, Ehd3, Slc17a7, Gm2174, Gsdma, Pop5,
Cstdc2, Pipox, Brk1, Grcc10, Lcorl, Polr3gl, Emb, Spi1, Traip, Ccar1, Il17rd, Trp53, Brip1, Alkbh3, Dad1, Klk7, Sh3glb1, Ugt2b34, Crh, Ddx24, Fer1l5, Tmem266, Hint3, Atf6b, Myocd,
Polr3b, Tmem50b, E2f8, Zdhhc3, Chrne, Ccar2, Ephb3, B3gat1, Nkx6-1, Ifna11, Trav8d-2, Cd109, C130032M10Rik, Ercc8, Osbpl5, Lmo1, Rita1, Gsdma2, Nanos1, Lpp, Serpina1b, Mettl23, Pcdhga7, Fitm1, Bcl11a,
Higd2a, Arpc4, Ptpdc1, Ccdc106, Gm10718, Crim1, Eps8l1, Hemk1, Zfp82, Tet2, Ripor2, Msh6, Rag2, Atp2a3, Uxt, Zfp977, Cert1, Lhpp, Ptpra, Gmppb, Rps6ka6, Kntc1, Vmn1r220, Gria2, Cntn2,
Phax, Susd5, Fjx1, Gins2, Tmem186, Tnfrsf25, Nr1h2, Sh2d4b, Tes, Cdc6, Rpp30, Or8b8, Csl, Entpd7, Smim20, Cyp8b1, Camk1g, Dazl, Adap2, Prss44, Egfr, Xpnpep3, Tusc2, Jhy, Tppp3,
Hoxc10, Tsc1, Timm10, Abra, Acsbg3, Sox15, Esyt3, Igkv3-3, Tcp11, Timm8a2, Map1lc3a, Fam43a, Nphp4, Wdr5b, Sertad4, Slc66a1, Zfp467, Pde4a, Gria3, Rpl9, Nectin4, Tmt1a2, Fam221b, Gm28305, Cpne9,
Morc2b, Gm10643, Retreg1, Tnfrsf13c, Opn3, Chpf, Runx3, Kdm7a, Galk2, Tcf7l2, Slc25a51, Wdr41, Rassf10, A930004D18Rik, Dtd1, Nipbl, Atcay, Pdcd5, Spr, Pdzd7, Trim45, Dll3, Stpg2, Cdk20, Tm6sf2,
Mptx1, Mylk, Ndufa11, Nek6, Gpr55, Lcat, Cdkn2b, Ap1s3, Tdrd9, Swi5, Map4k2, Megf10, Pon2, Krcc1, Supt20, Fzr1, Dnm2, Rcn3, Plekhb2, Stra6l, Vstm2l, Kcna4, Ccdc40, Zfp667, Txndc8,
P2ry12, Tmco5b, Bean1, Fhip1a, Unc45b, Frem2, Pole, Zfp663, Fabp5, Lyzl4, Mrto4, Mga, Adprh, Afg2a, Slco4c1, Rspo1, P2ry14, Tmcc1, Tesc, Rskr, Cisd3, Glb1l3, Htr3a, Atxn2, Lrsam1,
Msl3, Wdr12, P3h2, Rnf122, Jrk, Sybu, Nbeal1, Osbpl1a, Yipf4, Alyref, Ostc, Psmb6, Rb1cc1, Rnaseh1, Rnf169, Sh2d5, Bdkrb2, Cfd, Ing2, Cxcl1, Cap1, Mrpl50, Tmem129, Rasgrp2, Gm20379,
Bmi1, Ing1, Slc10a5, Or2z2, Cimap1b, Wdr5, Pmm2, Zfp523, Chrnb4, Chtf18, Tnnt3, Mrps11, Ercc1, Plk4, Sval3, Or6k6, Tex2, Wnt3a, Usp4, Mboat7, Mllt3, Relch, Galnt15, Ccl26, Bmp2,
Arhgap8, Lta4h, Fsip2l, Or10q12, Cgnl1, Trio, Mpv17l2, Slc46a3, Sult2a3, Zkscan17, Ear14, Mfsd6, Nid1, Cdk14, Trmt10c, Lefty1, Ifnk, Drc7, Sec61b, Plin1, Cd84, Ccdc24, Ark2c, Zfp868, Kif3c,
Sult2a1, Rpl4, Or8g36, Qtman, Bhlha15, Stc1, Muc19, Traj56, Stam2, Oplah, Phykpl, Rnf2, Mrpl44, Trbv5, Kiss1r, Ptger3, Asic1, Ptprc, Or5m8, Mrpl48, Zfp462, Rbm44, Zfp648, Kif5c, Pcdh15,
Tbc1d10c, Rnase12, Prr13, Zfp397, Knl1, Dnase2a, Kdm6b, Adamts7, Six4, Plekhb1, Eml2, Slc16a5, Nt5c3b, Ssh2, Ehmt1, Lmod2, Rab1b, Kpna3, Kcnq5, Grin2d, Ugp2, Bbof1, Irak2, Chmp3, Rhbdl1,
Clec2d, Elavl1, Kdm1a, Col8a1, Pcolce, Paxx, Snap47, Ctnnal1, Pla2g12b, Slc22a16, Nkiras1, Acads, Il27, Churc1, Gm5460, Krtap10-26, B3gnt8, Chka, Fhit, Pyroxd1, Add1, Ppp2r1b, Rapgef5, Krt23, Appbp2,
Arih1, Chrm1, Zranb1, Haus6, Cyp7b1, N4bp3, Ireb2, Lrrc61, Prmt5, Itpripl1, 1700020N01Rik, Phf7, Itgad, Plekhm1, Asic2, Cldn10, L1td1, Phactr2, Adhfe1, Dhrs7c, Ing4, Nalf2, Chmp5, Pou4f3, Timm29,
Gbp4, Pla2g4b, Ms4a13, Cyct, Vgf, Eif2ak1, Bpifb4, Gm10775, Strc, Tm9sf1, Derl3, Elmo3, Snx14, Ppt1, Lonp2, Aldh5a1, Ppp1r3d, Zfp109, Bag1, Ppig, Rogdi, Olfml2a, Nnmt, Chn2, Adgb,
Stk24, Ghdc, Sertad1, Cited2, Ksr1, Myo9a, Tgm5, Riok3, Trim12c, Zfp36l2, Smurf1, Fbxl20, Slco1c1, Synj1, Ptges, Hoxc5, Atxn1, Rasgrp3, Rcc2, Tlr3, Mtmr9, Junb, Tbpl2, Gzma, E2f1,
Vars1, Cdca3, Dnai1, Mapre3, Rad51ap2, Brd4, 4930522L14Rik, Zgpat, Utp6, Ccdc7b, N4bp1, Dcxr, Strip1, Zbtb39, Erg28, Tmem178, Igkv9-123, Utp20, Lcp1, Capza1, Cstad, Serpine1, Agxt2, Fbxo3, Acaa1a,
Gpr17, Smarcd3, Igkv1-132, Slc14a2, Trnp1, Sorl1, Tmem239, Gata1, Ccl20, Rtl3, Or13c7d, Mesp2, Slc35f4, Nap1l1, Acta2, Mrtfb, Slc25a31, Igdcc4, Lpcat3, 2210418O10Rik, Yipf2, Desi2, Skil, Copz2, Akap10,
Mgmt, Gspt1, Polr3a, Gpr165, Glt8d2, 4930519P11Rik, Midn, Acbd3, Tex10, Glt1d1, Epb41l1, Mid1ip1, Slitrk3, S100a14, Stpg3, Gm20708, Morf4l1, Pusl1, Kri1, Ush1c, Ap3s2, Zc3h12d, Irag2, Klf14, Ptpn6
